GO term: plasma membrane repair
Species: Gallus gallus
Database: Gene Ontology annotations
Description: The resealing of a cell plasma membrane after cellular wounding due to, for instance, mechanical stress.
Identifier: GO:0001778
Parent terms: is a plasma membrane organization; part of wound healing
Aspect: biological process
Evidence codes: IBA biological aspect of ancestor; IEA electronic annotation

Genes annotated directly (2):
- A0A8V0Z7X1: involved in, IBA
- DYSF (dysferlin): involved in, IBA

Genes annotated directly: involved in, IEA (13):
SYTL4, CHMP3, CHMP7, CHMP5, MYH9, CHMP4C, CHMP2A, SMPD1, CHMP2B, SYT11, CHMP1B, RAB3A, SYT7
